# ABplapaap

Organism: Caenorhabditis elegans
Source: Alliance of Genome Resources curated wild-type expression

embryonic cell

Genes expressed here (4):
- elt-6 (Transcription factor elt-6): (Nematoda Life Stage, in situ reporter) PMID:11532911
- ten-1 (EGF-like domain-containing protein;Teneurin-1;Tox-GHH domain-containing protein): (Nematoda Life Stage, in situ reporter) PMID:15936327
- hlh-2 (Helix-loop-helix protein hlh-2): (Nematoda Life Stage, immunohistochemistry) PMID:9187144
- egl-18 (Putative transcription factor egl-18): (Nematoda Life Stage, in situ reporter) PMID:11532911

Identifier: WBbt:0005849
Parent terms: is a embryonic cell
